microRNA set: negative regulation of p38MAPK cascade (GO:1903753)
Species: Mus musculus
Database: miEAA, GO Annotations indirect mature

microRNAs (18):
mmu-let-7b-5p mmu-miR-101a-3p mmu-miR-1192 mmu-miR-1195 mmu-miR-1199-5p mmu-miR-129-5p mmu-miR-17-5p mmu-miR-1912-3p mmu-miR-203-3p mmu-miR-24-3p mmu-miR-3089-5p mmu-miR-3106-5p mmu-miR-34a-5p mmu-miR-384-3p mmu-miR-450a-5p mmu-miR-495-3p mmu-miR-546 mmu-miR-669f-3p
